Organism: Homo sapiens
Source: DGIdb

Targets (11):
- HDAC1 (histone deacetylase 1): DTC
- HDAC10 (histone deacetylase 10): DTC
- HDAC7 (histone deacetylase 7): DTC
- HDAC11 (histone deacetylase 11): DTC
- HDAC2 (histone deacetylase 2): DTC
- HDAC6 (histone deacetylase 6): DTC
- HDAC8 (histone deacetylase 8): DTC
- HDAC5 (histone deacetylase 5): DTC
- HDAC4 (histone deacetylase 4): DTC
- HDAC3 (histone deacetylase 3): DTC
- HDAC9 (histone deacetylase 9): DTC

Compound: SUBEROHYDROXAMIC ACID
